embryonic peripheral nervous system
Drosophila melanogaster, FlyBase phenotype annotations (phenotypic class, or the anatomical structure affected)

Genes whose perturbation gives this phenotype (6):
- Abd-B (Abdominal B): Abd-B<M1> PMID:9654029
- eya (eyes absent): eya<D1> (lateral) PMID:9527880
- numb (numb): numb<1> PMID:9550717; numb<1> (supernumerary) PMID:9550717
- seq (sequoia): seq<22> (ectopic) PMID:11709187; seq<22> PMID:11709187; seq<22> (supernumerary) PMID:11709187
- spdo (sanpodo): spdo<C55> PMID:9550717; spdo<H7> PMID:9550717
- trio (trio): trio<unspecified> PMID:11919634
